Set: mesodermal cell
Species: Danio rerio
Database: FishEnrichr library Phenotype GeneRIF Predicted zscore
Set type: genes predicted for the term from their co-expression with genes already linked to it

Genes (100):
ezh2, her5, ror2, pnn, fbl, kri1, med27, sae1, tdgf1, bmp7a, sfrp1a, vrtn, tbxta, sox11a, arf5, nog1, lft1, vgll4l, brd2a, wnt5b, ddx27, gbx1, bmp4, apela, akap12b,
tp53, hdac1, cxcr4a, elavl1a, sox3, porcnl, crabp2b, hcfc1a, id1, pnrc2, hes6, snu13b, bms1, chd7, pbx4, wnt11, pou5f3, cdt1, prickle1b, snai1a, sall4, her7, nipblb, vox, rarab,
fzd7b, cdc6, ddx39ab, gsc, asb11, msna, tbx16, dhx16, cnot8, cdx4, ncaph, sp1, psenen, smarca4a, pcdh18b, gdf3, foxi1, snw1, itga5, ryk, smo, mych, dkc1, etv4, gpc4,
her1, bmp2b, leo1, cfdp1, dvl2, atp2b1a, ccnd1, ttk, slc43a1a, eve1, etv5b, ctcf, cdkn1bb, has2, esco2, stm, cyp26a1, cdc25b, hspb1, rac1a, ssrp1a, fgf3, sox11b, rbmx, mapk14a
